# negative regulation of oocyte development (GO:0060283)

Organism: Caenorhabditis elegans
Source: WormEnrichr library GO Biological Process AutoRIF
Set type: genes linked to the term through PubMed papers that mention both

Genes (32):
- cdk-11.1 (Cyclin-dependent kinase 11.1)
- cdt-1 (CDT1 Geminin-binding domain-containing protein)
- cdt-2 (WD_REPEATS_REGION domain-containing protein)
- cul-4 (Cullin-4)
- ddb-1 (DNA damage-binding protein 1)
- egl-17 (uncharacterized protein)
- fem-3 (Sex-determination protein fem-3)
- gck-1 (Germinal center kinase 1;non-specific serine/threonine protein kinase)
- gld-1 (Female germline-specific tumor suppressor gld-1)
- glp-1 (glp-1/Notch intracellular domain)
- inx-14 (Innexin-14)
- inx-21 (Innexin)
- inx-22 (Innexin)
- inx-8 (Innexin-8)
- inx-9 (Innexin)
- let-23 (Receptor tyrosine-protein kinase let-23;receptor protein-tyrosine kinase)
- lig-4 (DNA ligase IV)
- lin-12 (lin-12/Notch intracellular domain)
- mbk-2 (Dual specificity tyrosine-phosphorylation-regulated kinase mbk-2)
- mpk-1 (Mitogen-activated protein kinase mpk-1)
- puf-3 (PUM-HD domain-containing protein)
- puf-5 (Pumilio domain-containing protein 5)
- sacy-1 (RNA helicase)
- sem-5 (Sex muscle abnormal protein 5)
- spr-1 (REST corepressor spr-1)
- tra-2 (Sex-determining transformer protein 2)
- twk-1 (Potassium channel domain-containing protein)
- unc-29 (Acetylcholine receptor subunit beta-type unc-29)
- unc-38 (Acetylcholine receptor subunit alpha-type unc-38)
- unc-63 (Acetylcholine receptor subunit alpha-type unc-63)
- unc-75 (RRM domain-containing protein)
- wee-1.3 (Membrane-associated tyrosine- and threonine-specific cdc2-inhibitory kinase wee-1.3)
